Organism: Homo sapiens
Source: Harmonizome dataset Pathway Commons Protein-Protein Interactions
Set type: interacting protein
Association: protein-protein associations from low-throughput or high-throughput protein-protein interaction data
Measurement: association by data aggregation

Genes (91):
ACOX1 ALDOC BASP1 CA4 CD59 CKAP4 CLTC CNP CNTN1 COX4I1 COX5A COX5B COX6A1 COX6C COX7A2 COX7B COX7C COXFA4 CYC1 CYCS DIRAS2 DPYSL2 ENDOD1 EPB41L3 ERLEC1
FBN2 FBXO6 FLOT1 GFAP GNAO1 GNAZ GNB1 GNB2 GPM6A HTT KIAA2013 LANCL1 LMAN1 LMAN2 MDM2 MMGT1 NDUFA13 NDUFA9 NDUFB10 NDUFB9 NDUFS1 NDUFS3 NDUFS5 NDUFV1 NEGR1
NELFCD NPTN NTM OPCML PDIA3 PHB1 PHB2 PLP1 PLSCR1 PNKD PRDX4 PRNP RAC1 SCO1 SEL1L SEPTIN7 SIRPA SLC25A12 SLC25A13 SLC6A1 SNAP25 STOML2 STX1A STX1B STXBP1
SYP SYT2 THY1 TOMM40 TPP1 TXNDC5 UBC UGGT1 UQCRC1 UQCRC2 UQCRH VCP VDAC1 VDAC2 VDAC3 YWHAG

Gene set: COX6B1
cytochrome c oxidase subunit VIb polypeptide 1 (ubiquitous). Cytochrome c oxidase (COX), the terminal enzyme of the mitochondrial respiratory chain, catalyzes the electron transfer from reduced cytochrome c to oxygen. It is a heteromeric complex consisting of 3 catalytic subunits encoded by mitochondrial genes and multiple structural subunits encoded by nuclear genes. The mitochondrially-encoded subunits function in electron transfer, and the nuclear-encoded subunits may be involved in the regulation and assembly of the complex. This nuclear gene encodes subunit VIb. Mutations in this gene are associated with severe infantile encephalomyopathy. Three pseudogenes COX6BP-1, COX6BP-2 and COX6BP-3 have been found on chromosomes 7, 17 and 22q13.1-13.2, respectively. [provided by RefSeq, Jan 2010] (NCBI Entrez Gene Database, 1340)
Link: http://www.ncbi.nlm.nih.gov/gene/1340
